Organism: Homo sapiens
Source: Harmonizome dataset GeneRIF Biological Term Annotations
Set type: biological term
Association: gene-biological term associations from literature-supported statements describing functions of genes
Measurement: association by literature curation

Genes (332):
ABCA1, ABCB1, ABCB11, ABCG2, ABL1, ABLIM3, ABO, ACE, ACVR2A, ADH1B, ADIPOQ, ADORA2A, ADRB2, AGER, AGTR1, AKR1C3, ALDH1A1, ALK, AMACR, AMER1, ANKK1, ANPEP, ANTXR1, AOC1, APOD,
APOE, APP, AQP1, AQP4, AR, ASAH1, ASCL1, AURKA, AXL, BAALC, BCAR1, BCL2, BDNF, BMI1, BRAF, BRCA1, C9orf72, CA9, CAPN10, CARM1, CAV1, CBFB, CCND1, CD14, CD163,
CD38, CD44, CDC20, CDH2, CDK4, CDKAL1, CDKN1A, CDKN2A, CDX2, CEBPA, CHRM1, CHRNA4, CHST4, CLDN1, CNR1, CRP, CST3, CTAG1B, CTLA4, CTNNB1, CTSS, CXADR, CXCL10, CXCR4, CYLD,
CYP17A1, CYP19A1, CYP2C19, CYP3A4, DEFB1, DLX3, DNMT1, DNMT3A, DRD2, DUSP15, E2F7, E2F8, EDN1, EDNRA, EFNA4, EGFR, EMP3, ENG, ENO1, EP400, EPCAM, ERBB2, ERBB3, ERBB4, ERCC2,
ERG, ESR1, ESR2, ETV6, EZHIP, F5, FABP7, FBXW7, FCRL3, FGFR3, FGFR4, FHIT, FLG, FLT1, FLT3, FLVCR1, FMN1, FMN2, FOLH1B, FOXP1, FSHR, FUS, GAS6, GATA3, GBA1,
GGCT, GINS2, GPC3, GRM1, GRN, GSTM1, GSTP1, GSTT1, H3-4, HAMP, HFE, HIC2, HIF1A, HLA-B, HLA-C, HLA-DQA1, HLA-DRB1, HMGB1, HMMR, HOXA1, HOXA10, HP, HRAS, HSPD1, HTR1A,
HTR2A, ID4, IDE, IDH1, IDO1, IFNG, IGF1, IGFBP2, IGFBP3, IL18, IL1B, IL1R1, IL1RN, IL2RA, IL4, IL6, IL7, ILDR1, IRF4, ITGB4, KCNQ1, KDR, KIT, KLB, KLK3,
KRAS, KRT20, LAMC1, LCAT, LHX1, LTA, MAOA, MAPT, MBL2, MBTD1, MDM2, MED12, MEFV, MET, MIR1271, MIR137, MIR146A, MIR196B, MIR21, MIR371A, MIR499A, MIR512-1, MIR517A, MIR519A1, MOG,
MSH5, MST1R, MTHFR, MTNR1A, MTOR, MUC1, MUC5AC, MUSK, MYC, MYCN, NCAM1, NCOA2, NEFH, NEFL, NFKB1, NKRF, NKX2-1, NLRP10, NLRP2, NLRP3, NLRP7, NOS3, NPM1, NPPA, NUP214,
OGG1, OLIG1, OLIG2, PALB2, PCDH17, PCSK5, PDGFRA, PDGFRB, PDPN, PGR, PHOX2B, PICALM, PIK3CA, PIWIL1, PLA2R1, PLAUR, PML, PMP22, PNPLA2, PPARG, PRAME, PRF1, PRNP, PSEN1, PSEN2,
PTCH1, PTEN, PTGS1, PTPN11, PTPRC, PTTG1, RAC1, RAD51D, RECQL4, RET, RIT1, RPGRIP1L, RTEL1, RTN4, RUNX1, S100B, SALL4, SCGB2A2, SCGN, SCN9A, SELL, SEPTIN3, SERPINA1, SERPINA9, SERPINE1,
SHH, SLC2A9, SLC52A1, SLC52A2, SLC52A3, SLC6A2, SLC6A3, SLC6A4, SMPD2, SNRNP70, SORL1, SOX2, SPAG16, SPIRE1, SPIRE2, SPN, SSB, SST, ST14, STAT3, STAT4, STK11, TBX22, TCF7L2, TERT,
TET2, TFRC, TGFBR2, TGM6, THSD7A, TLR2, TLR4, TLR9, TMPRSS2, TNF, TNFRSF8, TNFSF13B, TNNI3, TOMM40, TOP2A, TP53, TP63, TPH2, TPO, TSPO, TYRO3, UBR5, UGT2B15, UHRF1, VEGFA,
VIM, VWF, WNT1, XBP1, YAP1, YBX1, ZAP70

Gene set: subgroup
